Organism: Rattus norvegicus
Source: Gene Ontology annotations
Aspect: biological process
Evidence codes: IDA direct assay; IEP expression pattern

Genes annotated directly (6):
- Alb (albumin): involved in, IEP PMID:12051991
- Calr (calreticulin): involved in, IEP PMID:11452518
- Dmbt1 (deleted in malignant brain tumors 1): involved in, IEP PMID:12419858
- Hnf1b (HNF1 homeobox B): involved in, IEP PMID:12051991
- Sqle (squalene epoxidase): involved in, IDA PMID:11520216
- Srd5a2 (steroid 5 alpha-reductase 2): involved in, IDA PMID:12443045

GO term: response to biphenyl
Any process that results in a change in state or activity of a cell or an organism (in terms of movement, secretion, enzyme production, gene expression, etc.) as a result of a biphenyl stimulus.
Identifier: GO:1904614
Parent terms: is a response to chemical
